Organism: Candida albicans SC5314
Source: Gene Ontology annotations
Aspect: molecular function
Evidence codes: IEA electronic annotation

Genes annotated directly (1):
- DDI1 (Ddi1p): enables, IEA

GO term: K48-linked polyubiquitin modification-dependent protein binding
Binding to a protein upon poly-ubiquitination formed by linkages between lysine residues at position 48 in the target protein.
Identifier: GO:0036435
Parent terms: is a polyubiquitin modification-dependent protein binding
